Organism: Canis lupus familiaris
Source: Gene Ontology annotations
Aspect: biological process
Evidence codes: IEA electronic annotation

Genes annotated directly: involved in, IEA (6):
ARIH2 CD34 ETV6 SFRP2 WNT2B WNT5A

GO term: hematopoietic stem cell proliferation
The expansion of a hematopoietic stem cell population by cell division. A hematopoietic stem cell is a stem cell from which all cells of the lymphoid and myeloid lineages develop.
Identifier: GO:0071425
Synonyms: hemopoietic stem cell proliferation
Parent terms: is a stem cell proliferation; part of hemopoiesis
